Set: PMC7184607-41598 2020 Article 63904.nxml--Postmenopausal With High AR Expression N 167 AR
Species: Homo sapiens
Database: Enrichr library Rummagene transcription factors
Study: PMC7184607
Set type: gene sets mined from supplementary tables of open-access papers
Resource: https://rummagene.com/

Genes (15):
- PLEKHA6 (pleckstrin homology domain containing A6)
- ASPNAT (aspartate N-acetyltransferase)
- TSPAN1 (tetraspanin 1)
- TMC4 (transmembrane channel like 4)
- KRT18 (keratin 18)
- TACSTD2 (tumor associated calcium signal transducer 2)
- SLC5A3 (solute carrier family 5 member 3)
- FXYD3 (FXYD domain containing ion transport regulator 3)
- SLC44A4 (solute carrier family 44 member 4)
- TMEM50B (transmembrane protein 50B)
- AREG (amphiregulin)
- SPINT1 (serine peptidase inhibitor, Kunitz type 1)
- CA8 (carbonic anhydrase 8 (inactive))
- P4HA1 (prolyl 4-hydroxylase subunit alpha 1)
- MPZL3 (myelin protein zero like 3)
